# BL5772 (YAP1)

Organism: Homo sapiens
Source: Harmonizome dataset NURSA Protein Complexes
Set type: protein complex
Association: protein-protein complex associations by identification of protein in complex recovered using IP-MS
Measurement: protein complex by immuno-precipitation followed by mass spectrometry

Genes (129):
ACTG2, AHCTF1, ALOX15, ALYREF, AMER3, APOA1, ASF1A, CDAN1, CEP350, CLASP2, CLPTM1, COIL, DAB2IP, DDO, DDX17, DDX27, DDX39A, DDX5, EEF1A1, EIF3C, EIF4A1, ERN1, ESCO2, GBE1, GRHPR,
GSE1, H2AC7, H2BC10, HDAC1, HDAC2, HECTD4, HMG20A, HMG20B, HNRNPUL1, HP, HSP90AB1, HSPA1B, HSPA1L, HSPA5, HSPA6, HSPA8, HSPB1, HSPD1, IL3, KDM1A, KIF21A, KIF2A, LGALS3, LMNA, LOC100130370,
LSM2, MAD1L1, MAIP1, MDC1, MEPCE, NAT10, NPM1, NUMA1, NUP107, NUP133, NUP160, NUP43, NUP85, NUP98, NYNRIN, PARP1, PCBP1, POLDIP3, PPP1R12C, PRPF3, PRPF31, PRPF4, PRPF40A, PTK2, PTK2B,
RAD51, RBM39, RCOR1, RCOR3, RELCH, REPS2, RPL11, RPL13, RPL13A, RPL14, RPL18, RPL19, RPL21, RPL7, RPLP0, RPS2, RPS3A, RPS4X, RPS8, RUVBL2, SART3, SCAF8, SEC16A, SEMA4G, SETX,
SFPQ, SMARCC2, SNRPA1, SNRPD2, SNRPN, SPACA7, SPTBN5, TARDBP, TBL1XR1, TCOF1, TF, TOP2A, TOP2B, TP53BP1, TRIOBP, TUBA1C, TUBA3E, TUBB, TUBB2A, TUBB4B, TUBB6, TUBB7P, TUT1, UACA, UBQLN4,
VIM, WWC1, YAP1, ZNF799
